# holocytochrome-c synthase activity

Organism: Drosophila melanogaster
Source: Gene Ontology annotations
Aspect: molecular function
Evidence codes: IBA biological aspect of ancestor; IEA electronic annotation; ISS sequence or structural similarity

Catalysis of the reaction: holocytochrome c = apocytochrome c + heme.

Genes annotated directly (1):
- Cchl (Cytochrome c heme lyase): enables, IEA; ISS; IBA

Identifier: GO:0004408
Parent terms: is a carbon-sulfur lyase activity; is a catalytic activity, acting on a protein
